# zinc chaperone activity

Organism: Macaca mulatta
Source: Gene Ontology annotations
Aspect: molecular function
Evidence codes: IBA biological aspect of ancestor; IEA electronic annotation

Binding to and delivering zinc ions to a target protein.

Genes annotated directly (1):
- CBWD3: enables, IBA; IEA

Identifier: GO:0140827
Synonyms: zinc carrier activity
Parent terms: is a metallochaperone activity
